Organism: Homo sapiens
Source: Probes & Drugs

Targets (8):
- GRIN1 (glutamate ionotropic receptor NMDA type subunit 1): biochemical pActivity 5.0
- GRIN2A (glutamate ionotropic receptor NMDA type subunit 2A): biochemical pActivity 5.0
- GRIN2B (glutamate ionotropic receptor NMDA type subunit 2B): biochemical pActivity 5.0
- GRIN2C (glutamate ionotropic receptor NMDA type subunit 2C): biochemical pActivity 5.0
- GRIN2D (glutamate ionotropic receptor NMDA type subunit 2D): biochemical pActivity 5.0
- GRIN3A (glutamate ionotropic receptor NMDA type subunit 3A): biochemical pActivity 5.0
- GRIN3B (glutamate ionotropic receptor NMDA type subunit 3B): biochemical pActivity 5.0
- SCN2A (sodium voltage-gated channel alpha subunit 2): biochemical pActivity 6.1

Compound: N,N'-Bis-(4-sec-butyl-phenyl)-guanidine
